TG(20:3(5Z,8Z,11Z)/18:2(9Z,12Z)/18:2(9Z,12Z))
Homo sapiens, Harmonizome dataset HMDB Metabolites of Enzymes

Link: http://www.hmdb.ca/metabolites/HMDB51142
Set type: metabolite
Association: protein-metabolite associations by manual literature curation
Measurement: association by literature curation

Genes (34):
- APOA1 (apolipoprotein A1)
- APOA4 (apolipoprotein A4)
- APOA5 (apolipoprotein A5)
- APOB (apolipoprotein B)
- APOC3 (apolipoprotein C3)
- APOE (apolipoprotein E)
- CD36 (CD36 molecule (CD36 blood group))
- CEL (carboxyl ester lipase)
- CES1 (carboxylesterase 1)
- CETP (cholesteryl ester transfer protein)
- CPT1A (carnitine palmitoyltransferase 1A)
- CPT1B (carnitine palmitoyltransferase 1B)
- CPT2 (carnitine palmitoyltransferase 2)
- DGAT1 (diacylglycerol O-acyltransferase 1)
- DGAT2 (diacylglycerol O-acyltransferase 2)
- LIPA (lipase A, lysosomal acid type)
- LIPC (lipase C, hepatic type)
- LIPE (lipase E, hormone sensitive type)
- LIPF (lipase F, gastric type)
- LIPG (lipase G, endothelial type)
- LPL (lipoprotein lipase)
- MGLL (monoglyceride lipase)
- MOGAT1 (monoacylglycerol O-acyltransferase 1)
- MOGAT2 (monoacylglycerol O-acyltransferase 2)
- MOGAT3 (monoacylglycerol O-acyltransferase 3)
- MTTP (microsomal triglyceride transfer protein)
- P4HB (prolyl 4-hydroxylase subunit beta)
- PLB1 (phospholipase B1)
- PNLIP (pancreatic lipase)
- PNLIPRP1 (pancreatic lipase related protein 1)
- PNLIPRP2 (pancreatic lipase related protein 2 (gene/pseudogene))
- PNPLA3 (patatin like domain 3, 1-acylglycerol-3-phosphate O-acyltransferase)
- PNPLA4 (patatin like domain 4, phospholipase and triacylglycerol lipase)
- SLC27A1 (solute carrier family 27 member 1)
